microRNA set: NONMMUG001242
Species: Mus musculus
Database: miEAA, NPInter mature

microRNAs (7):
mmu-miR-10a-5p, mmu-miR-10b-5p, mmu-miR-1193-3p, mmu-miR-143-3p, mmu-miR-339-5p, mmu-miR-486a-5p, mmu-miR-668-3p
